# Nephrotic Syndrome

Organism: Homo sapiens
Source: miEAA, HMDD precursor

microRNAs (8):
- hsa-mir-15a
- hsa-mir-192
- hsa-mir-193a
- hsa-mir-210
- hsa-mir-30a
- hsa-mir-503
- hsa-mir-586
- hsa-mir-942
